GO term: amino sugar metabolic process
Species: Aspergillus nidulans FGSC A4
Database: Gene Ontology annotations
Description: The chemical reactions and pathways involving any amino sugar, sugars containing an amino group in place of a hydroxyl group.
Identifier: GO:0006040
Synonyms: amino sugar metabolism; aminosaccharide metabolic process; aminosaccharide metabolism
Parent terms: is a carbohydrate derivative metabolic process
Child terms with annotated genes: chitin metabolic process (27); D-glucosamine metabolic process (1); N-acetylglucosamine metabolic process (3); UDP-N-acetylglucosamine metabolic process (6); N-acetylneuraminate metabolic process (2); UDP-N-acetylgalactosamine metabolic process (1); amino sugar catabolic process (13); amino sugar biosynthetic process (19)
Aspect: biological process
Evidence codes: IEA electronic annotation

Genes annotated directly (1):
- ANIA_03499 (UPF0075 domain protein): involved in, IEA

Further genes annotated to more specific terms (37):
- agm1 (phosphoacetylglucosamine mutase PCM1)
- ANIA_00221 (glycoside hydrolase family 18 protein)
- ANIA_00299 (glycoside hydrolase family 18 protein)
- ANIA_00626 (protein ngn22)
- ANIA_00799 (uncharacterized protein)
- ANIA_00933 (protein crhC)
- ANIA_01418 (putative glucosamine-6-phosphate deaminase)
- ANIA_01428 (N-acetylglucosamine-6-phosphate deacetylase)
- ANIA_01502 (protein nagA)
- ANIA_01852 (chitin deacetylase)
- ANIA_03053 (protein crhD)
- ANIA_03914 (protein crhA)
- ANIA_04367 (chitin synthase chsF)
- ANIA_05152 (chitin synthase export chaperone)
- ANIA_05161 (uncharacterized protein)
- ANIA_05454 (glycoside hydrolase family 18 protein)
- ANIA_06411 (protein ngn28)
- ANIA_06948 (protein crhE)
- ANIA_09012 (dihydrodipicolinate synthase family protein)
- ANIA_09094 (UDP-N-acetylglucosamine diphosphorylase)
- ANIA_09380 (chitin deacetylase)
- ANIA_10544 (uncharacterized protein)
- ANIA_11038 (uncharacterized protein)
- ANIA_11233 (uncharacterized protein)
- bimG
- chiB
- chs3 (putative chitin synthase activator (Chs3))
- chs7
- chsA (chitin synthase class I)
- chsB (chitin synthase class II)
- chsC
- chsD (chitin synthase D)
- csmA
- csmB (protein csmB)
- gfa1 (glutamine--fructose-6-phosphate transaminase (isomerizing) GFA1)
- gup1 (glucosamine 6-phosphate N-acetyltransferase)
- utr2 (chitin transglycosylase crhB)
